Organism: Rattus norvegicus
Source: Gene Ontology annotations
Aspect: biological process
Evidence codes: IMP mutant phenotype

Genes annotated directly (1):
- Ccr3 (C-C motif chemokine receptor 3): involved in, IMP PMID:18954648

GO term: angioblast cell migration
The orderly movement of angioblasts, cells involved in blood vessel morphogenesis.
Identifier: GO:0035476
Parent terms: is a cell migration; part of blood vessel morphogenesis
